nimodipine
Homo sapiens, DSigDB

Evidence: PubChem bioassay activity

Targets (9):
- NR3C1 (nuclear receptor subfamily 3 group C member 1)
- NR1H4 (nuclear receptor subfamily 1 group H member 4)
- AHR (aryl hydrocarbon receptor): AhR Potency (uM) 1.67855 uM
- NSD2 (nuclear receptor binding SET domain protein 2)
- PRKN (parkin RBR E3 ubiquitin protein ligase): Potency 2.0596 uM
- ADAM10 (ADAM metallopeptidase domain 10)
- ATAD5 (ATPase family AAA domain containing 5): Potency 11.5774 uM; Potency 11.5821 uM
- AR (androgen receptor): Ratio Potency (uM) 24.85 uM
- TDP1 (tyrosyl-DNA phosphodiesterase 1): Potency 14.9631 uM; Potency 25.4596 uM
